Organism: Aspergillus nidulans FGSC A4
Source: Gene Ontology annotations
Aspect: molecular function
Evidence codes: IBA biological aspect of ancestor; IEA electronic annotation

Genes annotated directly (3):
- ANIA_04477 (putative amino acid transporter): enables, IEA
- ANIA_10166 (PQ-loop repeat-containing protein): enables, IBA
- ANIA_10338 (putative amino acid transporter): enables, IBA; IEA

GO term: L-arginine transmembrane transporter activity
Enables the transfer of L-arginine from one side of a membrane to the other.
Identifier: GO:0061459
Synonyms: arginine transmembrane transporter activity; L-arginine transporter activity
Parent terms: is a basic amino acid transmembrane transporter activity; is a L-amino acid transmembrane transporter activity
